# snRNA binding (GO:0017069)

Organism: Drosophila melanogaster
Source: FlyEnrichr library GO Molecular Function 2018
Set type: genes annotated to a Gene Ontology molecular function

Genes (16):
bin3, U4-U6-60K, CG1239, snf, Hexim, Prp8, CG17768, Snup, sm, U2A, Lsm11, CG14641, msk, Larp7, snRNP-U1-70K, cpo
